Organism: Homo sapiens
Source: Harmonizome dataset HMDB Metabolites of Enzymes
Set type: metabolite
Association: protein-metabolite associations by manual literature curation
Measurement: association by literature curation

Genes (34):
- LIPG (lipase G, endothelial type)
- CEL (carboxyl ester lipase)
- CPT1B (carnitine palmitoyltransferase 1B)
- APOC3 (apolipoprotein C3)
- CES1 (carboxylesterase 1)
- APOB (apolipoprotein B)
- CPT2 (carnitine palmitoyltransferase 2)
- MTTP (microsomal triglyceride transfer protein)
- PNPLA3 (patatin like domain 3, 1-acylglycerol-3-phosphate O-acyltransferase)
- P4HB (prolyl 4-hydroxylase subunit beta)
- SLC27A1 (solute carrier family 27 member 1)
- LPL (lipoprotein lipase)
- PNPLA4 (patatin like domain 4, phospholipase and triacylglycerol lipase)
- APOA1 (apolipoprotein A1)
- MOGAT2 (monoacylglycerol O-acyltransferase 2)
- MGLL (monoglyceride lipase)
- APOA4 (apolipoprotein A4)
- LIPE (lipase E, hormone sensitive type)
- MOGAT3 (monoacylglycerol O-acyltransferase 3)
- PLB1 (phospholipase B1)
- MOGAT1 (monoacylglycerol O-acyltransferase 1)
- DGAT2 (diacylglycerol O-acyltransferase 2)
- CD36 (CD36 molecule (CD36 blood group))
- CETP (cholesteryl ester transfer protein)
- PNLIP (pancreatic lipase)
- LIPA (lipase A, lysosomal acid type)
- CPT1A (carnitine palmitoyltransferase 1A)
- PNLIPRP1 (pancreatic lipase related protein 1)
- LIPC (lipase C, hepatic type)
- APOE (apolipoprotein E)
- DGAT1 (diacylglycerol O-acyltransferase 1)
- LIPF (lipase F, gastric type)
- PNLIPRP2 (pancreatic lipase related protein 2 (gene/pseudogene))
- APOA5 (apolipoprotein A5)

Gene set: TG(20:3(5Z,8Z,11Z)/18:0/20:3n6)
Link: http://www.hmdb.ca/metabolites/HMDB50929
